Organism: Bradyrhizobium diazoefficiens USDA 110
Source: iModulonDB, dataset modulome
Method: independent component analysis of an RNA expression compendium
Expression variance explained: 0.53%

Member genes:
- blr0321
- bsl5490
- blr8180
- bsl0255
- blr3704
- bsr8047
- bll6634
- blr3608
- bll4173
- blr8219
- bll3593
- bll8309
- blr7943
- blr0001
- blr0349
- bll7234
- bll2645
- blr3865
- bsl3606
- bll3594
- bsl5107
- blr6329
- bsl0348
- bll2494
- bll1305
- blr5448
- blr3596
- blr5947
- bll1008
- blr0354
- blr5698
- blr4468
- blr7338
- bll8248
- bsr4694
- blr6419
- blr8060
- bll1028
- bll4712
- bll6314
- bll0176
- bll3711
- blr7488

iModulon: T6SS iModulon
Regulator: T6SS
Function: T6SS system
Category: Structural components
